Phenotype: decreased UDP-glucose 4-epimerase activity
Species: Schizosaccharomyces pombe
Database: PomBase single-locus phenotype annotations
Description: A molecular function phenotype in which the observed rate of UDP-glucose 4-epimerase activity is decreased.
Identifier: FYPO:0007290
Synonyms: reduced UDP-glucose 4-epimerase activity
Parent terms: is a decreased catalytic activity; is a abnormal UDP-glucose 4-epimerase activity

Genes whose perturbation gives this phenotype (2):
- gal10 (UDP-glucose 4-epimerase/aldose 1-epimerase Gal10): gal10delta (deletion, Enzyme assay data) PMID:19942659
- uge1 (UDP-glucose 4-epimerase Uge1): uge1delta (deletion, Enzyme assay data) PMID:19942659
